Phenotype: decreased size of the forebrain
Species: Xenopus tropicalis
Database: Xenbase phenotype annotations
Description: An abnormal reduction in the size of the forebrain.
Identifier: XPO:0103341
Synonyms: abnormally small forebrain

Genes whose perturbation gives this phenotype (4):
- otx2 (orthodenticle homeobox 2): morpholino injection PMID:25005894
- crx (cone-rod homeobox): morpholino injection PMID:25005894
- gsc (goosecoid homeobox): morpholino injection PMID:25005894
- lhx1 (LIM homeobox 1): morpholino injection PMID:25005894
